# Caaap

Organism: Caenorhabditis elegans
Source: WormBase anatomy annotations

embryonic cell

Genes expressed here (3):
- hcp-3 (Histone H3-like centromeric protein hcp-3): uncertain, WBPaper00005281
- hlh-2 (Helix-loop-helix protein hlh-2): WBPaper00002826
- pal-1 (Homeobox protein pal-1): WBPaper00004499

Genes expressed here: WBPaper00040986 (42):
attf-2, B0310.2, C25D7.10, C50F7.5, cdc-5L, ceh-21, ceh-41, cwn-1, dhhc-10, die-1, eef-1A.1, egl-27, elt-1, elt-6, eor-1, F16B12.6, hmg-1.2, lin-26, lsy-27, mab-5, mep-1, mir-57, mml-1, moe-3, nfyb-1,
nhr-171, nhr-25, nhr-49, nhr-57, nhr-68, nhr-69, pbrm-1, pha-4, R144.3, saeg-2, skr-8, sma-9, sup-37, swsn-7, T22C8.3, tbx-8, tbx-9

Identifier: WBbt:0006267
Parent terms: is a embryonic cell
